Gene set: SAND domain-like
Species: Homo sapiens
Database: Harmonizome dataset InterPro Predicted Protein Domain Annotations
Link: https://www.ebi.ac.uk/interpro/entry/IPR010919
Set type: protein domain
Association: protein-protein domain associations by sequence similarity to domain signatures
Measurement: association by computational motif search

Genes (12):
GMEB1, DEAF1, SKIL, SKOR1, AIRE, SKOR2, SP140, GMEB2, SP100, SKI, SP140L, SP110
